Organism: Mus musculus
Source: miEAA, GO Annotations indirect mature

microRNAs (24):
mmu-miR-675-3p, mmu-miR-511-3p, mmu-miR-466d-5p, mmu-miR-466p-5p, mmu-miR-466k, mmu-miR-362-5p, mmu-miR-466i-5p, mmu-miR-297c-5p, mmu-miR-149-5p, mmu-miR-15a-5p, mmu-miR-466a-5p, mmu-miR-9-5p, mmu-miR-297a-5p, mmu-miR-1198-5p, mmu-miR-324-3p, mmu-miR-297b-5p, mmu-miR-30e-5p, mmu-miR-466e-5p, mmu-miR-466l-5p, mmu-miR-425-5p, mmu-miR-758-3p, mmu-miR-1187, mmu-miR-136-5p, mmu-miR-541-5p

microRNA set: gamma-aminobutyric acid:sodium:chloride symporter activity (GO:0005332)
